Organism: Bos taurus
Source: Gene Ontology annotations
Aspect: biological process
Evidence codes: IEA electronic annotation

Genes annotated directly (1):
- PTPRS (protein tyrosine phosphatase receptor type S): involved in, IEA

Further genes annotated to more specific terms (2):
EFNA1, NGEF

GO term: negative regulation of dendritic spine development
Any process that decreases the rate, frequency, or extent of dendritic spine development, the process whose specific outcome is the progression of the dendritic spine over time, from its formation to the mature structure.
Identifier: GO:0061000
Parent terms: is a negative regulation of developmental process; is a regulation of dendritic spine development
Regulates: negatively regulates dendritic spine development
Child terms with annotated genes: negative regulation of dendritic spine morphogenesis (2)
